Malaria, Vivax
Homo sapiens, DisGeNET, all sources

UMLS: C0024537
Class: Disease or Syndrome

Score 0.1 to 0.3 (1):
- G6PD (glucose-6-phosphate dehydrogenase)

Score below 0.1, mostly text-mined (59):
- CYP2D6 (cytochrome P450 family 2 subfamily D member 6 (gene/pseudogene))
- ACKR1 (atypical chemokine receptor 1 (Duffy blood group))
- TNF (tumor necrosis factor)
- PGD (phosphogluconate dehydrogenase)
- TLR9 (toll like receptor 9)
- ATAD1 (ATPase family AAA domain containing 1)
- SERPINA3 (serpin family A member 3)
- ABO (ABO, alpha 1-3-N-acetylgalactosaminyltransferase and alpha 1-3-galactosyltransferase)
- ACTG1 (actin gamma 1)
- ACTG2 (actin gamma 2, smooth muscle)
- ANGPT2 (angiopoietin 2)
- CDK1 (cyclin dependent kinase 1)
- CD55 (CD55 molecule (Cromer blood group))
- DBP (D-box binding PAR bZIP transcription factor)
- DHFR (dihydrofolate reductase)
- FYB1 (FYN binding protein 1)
- GPI (glucose-6-phosphate isomerase)
- GYPC (glycophorin C (Gerbich blood group))
- HPGD (15-hydroxyprostaglandin dehydrogenase)
- IFNG (interferon gamma)
- IL4 (interleukin 4)
- IL4R (interleukin 4 receptor)
- IL6 (interleukin 6)
- IL10 (interleukin 10)
- IL12RB1 (interleukin 12 receptor subunit beta 1)
- CYP4F3 (cytochrome P450 family 4 subfamily F member 3)
- PGM1 (phosphoglucomutase 1)
- POLD1 (DNA polymerase delta 1, catalytic subunit)
- SLCO1A2 (solute carrier organic anion transporter family member 1A2)
- SMARCB1 (SWI/SNF related BAF chromatin remodeling complex subunit B1)
- TLR4 (toll like receptor 4)
- TLR5 (toll like receptor 5)
- VDR (vitamin D receptor)
- VWF (von Willebrand factor)
- DDX39B (DExD-box helicase 39B)
- COIL (coilin)
- FHL5 (four and a half LIM domains 5)
- TLR6 (toll like receptor 6)
- TUBA1B (tubulin alpha 1b)
- SLCO1B1 (solute carrier organic anion transporter family member 1B1)
- TNFSF13B (TNF superfamily member 13b)
- ADAMTS13 (ADAM metallopeptidase with thrombospondin type 1 motif 13)
- SLCO2B1 (solute carrier organic anion transporter family member 2B1)
- ACOT7 (acyl-CoA thioesterase 7)
- NLRP1 (NLR family pyrin domain containing 1)
- MLC1 (modulator of VRAC current 1)
- PHGDH (phosphoglycerate dehydrogenase)
- COQ2 (coenzyme Q2, polyprenyltransferase)
- HPGDS (hematopoietic prostaglandin D synthase)
- TOLLIP (toll interacting protein)
- QRSL1 (glutaminyl-tRNA amidotransferase subunit QRSL1)
- HAMP (hepcidin antimicrobial peptide)
- DNAJC5 (DnaJ heat shock protein family (Hsp40) member C5)
- SLCO6A1 (solute carrier organic anion transporter family member 6A1)
- ACTBL2 (actin beta like 2)
- GSTK1 (glutathione S-transferase kappa 1)
- POTEKP (POTE ankyrin domain family member K, pseudogene)
- POTEM (POTE ankyrin domain family member M)
- MIR7977 (microRNA 7977)
